# photoreceptor cell fate determination

Organism: Drosophila melanogaster
Source: Gene Ontology annotations
Aspect: biological process
Evidence codes: IGI genetic interaction; IMP mutant phenotype

The process in which a cell becomes capable of differentiating autonomously into a photoreceptor cell regardless of its environment; upon determination, the cell fate cannot be reversed.

Genes annotated directly (6):
- Egfr (Epidermal growth factor receptor): involved in, IMP PMID:7833286; IMP PMID:8929534
- Ras85D (Ras oncogene at 85D): involved in, IGI with rho PMID:7833286
- rho (rhomboid): involved in, IGI with Egfr PMID:7833286
- S (Star): involved in, IGI with rho PMID:7833286
- Sos (Son of sevenless): involved in, IGI with rho PMID:7833286
- spi (spitz): involved in, IGI with Egfr PMID:7833286

Identifier: GO:0043703
Parent terms: is a neuron fate determination; part of photoreceptor cell fate commitment
